# HOXC5 (homeobox C5)

Organism: Homo sapiens
Source: ChEA3 tissue library, upper GI
Content: genes co-expressed with the factor in samples of this tissue

Co-expressed genes (300):
ISCA1P1 CILP2 NPM1P41 PCDHGB2 RP11-545J16.1 RP11-32B5.2 CRB3P1 TRIM42 DEFB122 AF165138.7 OR6C71P C2CD4D OR5P3 MUC7 AC109829.1 BLZF2P EEF1A1P25 PNLDC1 IRX2-DT PRSS16 MROH2B NUCKS1P1 OR8B6P RHOXF2 SSX3
RPL21P6 LCT CCDC112 CTNND2 TAC1 CYB5D1 FLT3 CLEC4D RP11-407P18.1 PAK3 CHRNB3 GADD45G GPR22 USP18 FAM181A SATB1 DNAAF19 SLC18A3 FAM184A RPL35P5 RP11-51L5.5 GREB1L ADRA2A TEKT1 HMGB1P1
NECTIN3 AKIRIN1 VSTM2A DNAH11 ZFP41 FRAT2 AC016582.2 PPA1 PPP1R3G ATL1 NRBP2 CPNE6 TUFM FAM187A STK32A RASGRP2 IFI44 HOXD3 CCDC89 CLDN23 PLAAT2 RP11-573D15.1 SPEF1 PLPP7 HBZP1
PHLDA3 SNTA1 CHAC2 CTBS ZNF596 NUDT1 ARG2 ADCYAP1 C8orf33 RP11-449H3.2 BTG1 GRM8 RAPGEF6 DCX CCDC85B RP11-539G18.1 RP11-579O24.1 UNC79 PCDH8 PRR15 C8A BRD7P2 CPSF4 SNAPC5 FAM110A
RHPN1 EFHC2 ZMYND12 LDHB CCT3 GHITM MDH2 HNRNPA3P5 HMGN1P18 UNC93B1 CTD-3074O7.11 BTF3P5 PSMA6 FSCN1 SBDSP1 SERTAD4 SLC12A6 DSCAM CCDC170 PSPHP1 NAP1L2 ANK3 MSH3 LSAMP C6orf15
EIF4A1P10 TSPAN2 MPO TTC5 GDF11 MYT1 ROPN1L MPHOSPH8 RP11-381E24.1 CCDC144NL GET1 PYCR3 AUTS2 ESPNL PRDM9 POLR3H RPS27P14 ARF3 TLCD1 FTLP12 MYL6P5 SH2D3C SMIM18 MTCO1P53 FBP1
RRM1 HSPA9P1 LMO1 CBX3 PPIAP9 FUCA1 CENPVL1 RP11-141O19.1 HNRNPA1P51 CDIPTOSP GAPDHP69 RP11-174O3.1 TIGD3 WDR38 TRIP13 UCN CADM1 YBX1P2 HOXD11 VAX2 NKAIN1 ACP6 XRCC6 PFN1 CHCHD2P8
RP5-1057J7.1 HMMR AL021546.6 CCT5 NUP210 LRFN2 HSPE1P3 STAG2 FIG4 MYBL2 LPCAT1 FRG1GP RP3-466I7.1 GRIN2D SLC9A3P2 YWHAG RP11-447H19.1 PA2G4 NEK2P4 EIF5A MYL6P3 EPRS1 RP11-989E6.13 AC002069.5 RP11-269M20.1
XRCC6P2 GNL3LP1 VPS35 SSU72L5 MAP7 SLC25A5 RP1-249H1.3 IQCJ-SCHIP1 CTC-340A15.1 CHURC1 SSTR5 ZNF569 RP13-258O15.1 HMX1 LRRC8C SSU72L2 VSTM5 SRP9P1 HEXD RP11-244F12.1 CS TELO2 NTAQ1 KRT18P28 LHX3
RP11-540B6.2 MYO10 NECAB2 ALX4 CCT5P2 APMAP CCT6A EEF1A1P42 PPIAP26 YWHAQ RANP1 KRT9 GJA3 AL109923.1 AC243945.1 TLX1 RP11-599J14.2 C1QL4 HSPD1 HOXD9 USP9YP21 RAN GEMIN8P4 ABHD17AP4 OR9N1P
INHA HOXD13 RP5-961K14.1 ANXA2P1 GAPDHP38 DBNDD2 ADK ST13P12 CRYBB2 GRK7 SCD ULBP3 HNRNPA3P12 PKM TEX19 CHCHD2 CLGN ALG1L6P YWHAZP2 POTEF FOXM1 KRT8P14 EGFR LMNB1 PPIAP3
AGGF1P1 ANP32AP1 HOXD12 RPS2P2 FAM53A OLA1 CAV1 YBX1 PFN2 CHCHD2P2 OLR1 KPNA2 GAPDHP25 EIF3H ARHGEF33 NOLC1 HNRNPA1P8 RBMXP2 GAPDHP65 KRT8P13 OBSL1 AC078899.1 CCDC97 PVALB GOLGA8K
